Organism: Homo sapiens
Source: miEAA, NPInter precursor

microRNAs (5):
- hsa-mir-150
- hsa-mir-181c
- hsa-mir-181d
- hsa-mir-194-2
- hsa-mir-196a-2

microRNA set: EPB41L4A-AS1
